Organism: Mus musculus
Source: Enrichr library ChEA 2022
Set type: target genes near binding peaks of a transcription factor in ChIP experiments
Resource: https://maayanlab.cloud/chea3/

Genes (865):
Phf21a, Cdc5l, Snrnp48, Hs3st2, Glipr1l1, Tyrp1, Ube2e3, Azin1, Tns4, Phgr1, Rabep1, Psmc4, Eml5, Pop1, Dlgap2, Anxa11, Opalin, Ly75, Plin4, Dynlrb1, Spsb2, Acsl6, Fermt2, Rab43, Amot,
Npffr2, Hmcn1, Lpin2, Fnbp1l, Rab2b, Hoxb13, Tas1r2, Vegfc, Dpp10, Prkch, Wls, Prss38, Mtor, Snph, Rps6ka3, Cggbp1, Slc15a4, Plekhh1, Far1, Crhr2, Ankrd22, Ptprk, Dlgap1, Tm4sf1, Htr1b,
Ahcyl2, Ctbs, Apoa1, Kctd3, Cask, Pcdh10, Egr3, Pcbd1, Rnf217, Spon1, Hs2st1, Hsdl2, Osbpl1a, Wdr19, Mat2b, Ypel2, Siah3, Lhx5, Elovl6, Smarcc1, Gucy2d, Sorcs3, Adpgk, Rps28, Guca2a,
Clcc1, Rps27, Src, Zp2, Galnt5, Cyyr1, Flt3, Gja1, Lpp, Sntg2, Jag1, Ap1s1, Inhba, Bphl, Plxnd1, Irf8, Marcks, Gjb4, Ofd1, Akap7, Ube4a, Sspn, Aldh1l2, Dpcd, Ptp4a2,
Gne, Psapl1, Lrrc58, Cga, Iffo1, St8sia4, Rcn1, Kcnd2, Gkap1, Lsm2, Zswim6, Mus81, Arhgap32, Tbc1d22a, Ppargc1a, Mapk9, Psmg1, Sez6, Fank1, Pigh, Ebag9, Sertad2, Dusp15, Ssbp3, Lipc,
Plekhm3, Grpr, Fam50a, Slitrk4, Cd109, Nsf, Umps, Cul3, Mapk8, Slc27a3, Tpk1, Creb3l4, Ttc14, Cmtm3, Epc2, Ephb2, Aga, Ubr2, Fbxo46, Ep300, Sh2d4b, Ctnnb1, Ythdc2, Lrrc55, Tra2a,
Thsd7b, Tmem132d, Vrk1, Faf1, Tle4, Ccr3, Rgs14, Tll2, Atad2b, Gmnn, Serpina11, Slc40a1, Ccr5, Vwc2, Crip3, Prok2, Tsc22d2, Hlcs, Gnb1l, Nt5e, Foxi2, Col19a1, Pld5, Lmod3, Kcnh8,
Lpin3, Alk, Rnd3, Med23, Apbb1ip, Cbln2, Chrna7, Llgl1, Slc26a7, Chl1, Agtrap, Txndc11, Ndrg3, Pabpc1, Farp2, Dis3l, Gnat3, Sil1, Agbl4, Pik3c3, Pdhx, Dennd4a, Klhl25, Sla2, Rapgef2,
Plaur, Mvk, Uap1, Lrrtm4, Spag6, Zfhx4, Lrp2, Slc35f1, Nxph1, Ext1, Cux2, Klhl5, Ly86, Mki67, Rsf1, Ythdf3, Rtn4rl1, Cntn3, Pom121, Osbpl10, Lrrc4c, Mtr, Igfbp2, Slc47a1, Atic,
Rag2, Pdgfc, Fam181b, Cdk5r1, Ghrh, B3galt2, Kdm3b, Eif4enif1, Cpne5, Hs3st1, Tcf4, Trpc7, Fut8, Cdh20, Cdk17, Gfra3, Prh1, Commd10, Fbf1, Fam124b, Rbm43, Treml4, Usp24, Tbl1x, Foxred2,
Cobl, Pde9a, Atp8b3, Dcaf6, Lyst, Rph3al, Adamts10, Jarid2, Asgr2, Tbx20, Mkrn1, Lima1, Map3k13, Sec13, Tmx3, Polr3k, Nrp2, Pla2g4a, Eepd1, Lonrf1, Kcnh3, Slc23a2, Pcdh18, Macf1, Cabyr,
Usp31, Kif21a, Ctnnbl1, Sp2, Sobp, Grem2, Ugt3a1, Rph3a, Cnga3, Slc35f3, Glrx3, Plrg1, Dsp, Sstr1, Yipf6, Jup, Il12rb2, Arih2, Wif1, Gpt, Pdcd1lg2, Sh3bp4, Ankdd1b, Zfand3, Slc28a3,
Gtpbp1, Marco, Alpl, Ptbp2, Kctd10, Arl14, Mex3c, Dlk1, Tbkbp1, Sf1, Gabrg2, Epha7, Tgfbr2, Ankrd6, Uprt, Gsr, Msrb3, Ankrd44, Ccr1, Fgf13, Ifng, Rps29, Nkd2, Matn1, Tmsb10,
Arglu1, Itga3, Hic2, Gjb5, Tox3, Rab3gap2, Jdp2, Lrtm1, Ripk2, Casd1, Otud7b, Son, Sh3bgrl2, Siah2, Btg1, Lrrc23, Gnai1, Col4a1, Slc47a2, Cdon, Mnt, C4a, Rgs4, Kcnk2, Gca,
Tcea1, Pdha1, Tmem232, Lmbrd1, Cd200, Adamts2, Cfl1, Opcml, C1qtnf1, Erap1, Sulf1, Sema3f, Ccr9, Hcn4, Olfml1, Gk2, Mad1l1, Nova1, Ccdc136, Grik5, Slc43a1, Crk, Laptm4a, Btnl9, Ankrd13b,
Hsfy2, Gatad2a, Fgl1, Krt32, Spopl, Wdr76, Kdr, Sdccag8, Cldn14, Eef2, Glce, Cyc1, Gbp6, Usp44, Nup35, Lrrc32, Parp11, Myl10, Gfod1, Uros, Jsrp1, Bach2, Mppe1, Smu1, Mtmr12,
Dnajc7, Rab3c, Axin1, Dcun1d3, Mc2r, Dnajc19, Kcnu1, Ube2v2, Smurf2, Tiam2, Cmya5, Gpr151, Cacna2d1, Pwp2, Yipf5, Irs1, Dclk2, Ube2e2, Gclc, Galr1, Rap1b, Sacm1l, Slc22a7, Atxn2, Stk31,
Ano4, Ints5, Rnf14, Sar1b, Prdx5, Adam12, Mctp2, Phf19, Irak2, Pwp1, Lmo2, Lhfpl4, Kpna6, Mthfr, Ttc7b, Ttll7, Patz1, Bmp6, Dnajc22, Atp6v0a1, Ino80c, Cgn, Hpcal4, Frk, Gfra1,
Trib2, Cdh8, Ndfip2, Gpr82, Incenp, Rgs6, Sulf2, Col11a1, Bzw1, Trim33, Mtnr1a, Tjp2, B3galnt2, Cdh11, Gpat2, Ezh2, Hnrnpa3, Sh3rf2, Adarb2, Dhx40, Ggta1, Slc4a10, Wac, Map3k1, Spats2,
Zic1, Enthd1, Cdh9, Snx16, Nsg1, Rarg, Sntg1, Dytn, Cript, Klhl12, Ppp1r1c, Gata6, Atf7, Dad1, Zmynd11, Sh3rf3, Chrd, Slc1a4, Pla2g2f, Nr6a1, Sp140, Cacna1c, Usp12, Ss18, Ppp6c,
Wdr75, Trim24, Cdc42ep5, Rab3gap1, Crygn, Syt11, Myo9a, Gp2, Sorcs1, Sucnr1, Whr1, Sorcs2, Kcnip1, Myo1d, Foxh1, Ddr1, Bcas2, Slc36a1, Itga2, Mrpl12, Pde3a, Cdc42bpa, Psmd2, Pde6h, Mrpl45,
Spry4, Epas1, Atg10, Smyd3, Stau2, Rpl24, Aasdh, Serinc5, Itga4, Ctsg, Dera, Rdh14, Foxb1, Psmc3ip, Usp9y, Crim1, Mettl9, Rimkla, Rpl10l, Pipox, Srp72, Pisd, Gpr65, Rufy1, Gtsf1,
App, Baz2a, Stt3b, Psen1, Secisbp2, Ppp1r14c, Megf9, Nlgn1, Ddx6, Gprin3, Rgma, Mrps22, S1pr3, Arpc2, Eif3d, Kcnn3, Tor1aip2, Ccdc90b, Ywhaq, Emid1, Gapdh, Mcf2, Myom2, Gadl1, Gabra4,
Sytl3, Arhgef15, Slc22a12, Kctd15, Prdm10, Ddx19a, Chst9, Agrn, Tnk1, Ripk4, Ankrd24, Glra1, Tpx2, Klhl11, Foxj3, Il15, Pou4f3, Olfm4, Lix1l, Eif3f, Dnase1l3, Tnc, Spry1, Usp38, Mrps23,
Stom, Isl1, Col12a1, Kpna1, Ntm, Hey2, Arsg, Shroom4, Hspa9, Aif1l, Rhob, Cnih3, Eda2r, Vat1, Dab1, Ino80d, Aimp1, Fez2, Rab6b, Serbp1, Psmb7, Flnc, Gpm6b, Rab2a, Sgsm2,
Slco3a1, Foxg1, Rnf19b, Jtb, Stat5a, Col25a1, Stk25, Kcns3, Tcf7, Gast, Slitrk5, St3gal3, Setdb1, Cdc25c, Lrrc42, Cyb561, Kif1b, Raph1, Nfia, F3, Dio3, Nog, RBMY1A1, Dapk2, Sema3a,
Ubap2, Zfp36l1, Sox4, Pcdh15, Ly6g5b, Filip1l, Sox11, Ush2a, Tlx3, Chd6, Fgf10, Arid1b, Edem1, Mex3b, Iqgap3, Abcg2, Pla2g4e, Samd9l, Pfn4, Fsip1, Ark2c, Agl, Acly, Prokr1, Acsm4,
Abcc3, Clec10a, Cdr2, Ttc8, Slc39a10, Ube2e1, Prkd1, Txn2, Pus10, Nt5dc3, Ints3, Celf4, Grm4, Cacna1e, Rsl1d1, Ryk, Filip1, Ggh, Poc5, Hes1, Spink13, Urgcp, Gstm5, Wdr70, Dner,
Sfxn4, Arrb2, Vim, Wwc1, Nckap5, Cdh2, Eif4g1, Ankar, Pou4f1, Gpld1, Pfn2, Smc5, Grb14, Laptm4b, Ccdc70, Rbm4, Kcmf1, Coro2b, Slc39a8, Ido2, Fam171a1, Ctnna1, Sesn3, Ptpn23, Slc36a3,
Steap1, Dolpp1, Frmd4a, Lpl, Ednrb, Slc38a2, Mlycd, Phc1, Tbl1xr1, Nt5c1a, Drg1, Hemk2, Litaf, Kdm5d, Tmem18, Cast, Slc2a4, Nqo2, Rragc, Timm44, Kcnt2, Pcp4, Fam20a, Pou5f2, Stard4,
Meox1, Pygm, Fndc1, Ppm1a, Ppargc1b, Snx10, Ptprm, Ywhaz, Etaa1, Plxdc2, Zfand5, Flrt2, Il1b, Ikzf4, Fbp2, Mgat5b, Itga9, Ccnh, Chordc1, Dusp21, Top1, Hapln1, Parm1, Ctnna3, Col3a1,
Zkscan2, Spag8, Acads, Camk1d, Mtpn, Syde2, Kiss1, Slc7a8, Rpl31, Gsc, Cdh5, Cxxc4, Fgf7, Cbr3, Fblim1, Foxk1, Phactr1, Csmd3, Lrp1b, Atf7ip, Tinagl1, Lrrc10b, Gria3, Icam2, Hnf4g,
P2ry1, Bin3, Vegfa, Kcnk5, Mon1b, Ltbp1, Unc119, Cpa6, Btf3l4, Col13a1, Vps37a, Ccdc33, Frat1, Gpatch2, Dmd, Mast3, Nkiras2, Ntrk3, Wnt2b, Asb1, Paqr6, Ptchd1, Pappa, Robo2, Camk1g,
Atxn10, Banf1, Col16a1, Cdc27, Klrd1, Dppa4, Map4k4, Cdc7, Cidec, Hmgn5, Dach1, Olfm1, Btc, Cxcr1, Fstl1, Traf7, Slc44a3, Sirt1, C1rl, Mrps28, Pdss1, Gng13, Dock11, Pcbp1, Kirrel3,
Naf1, Cnksr3, Pcsk5, Triobp, Ppp1cb, Mat2a, Pcdh7, Nuf2, Dlg4, Ica1, Pde7b, Uap1l1, Cacna1g, Lyzl1, Abcd2

Gene set: KLF4 25985364 ChIP-Seq ATHEROSCLEROSIS LESION Mouse
Study: PMID:25985364
